Organism: Homo sapiens
Source: Enrichr library DSigDB
Set type: genes related to a drug: targets, kinase assay hits, perturbation signatures and literature links
Resource: http://tanlab.ucdenver.edu/DSigDB/DSigDBv1.0/

Genes (66):
- ABCA1 (ATP binding cassette subfamily A member 1)
- ABCC2 (ATP binding cassette subfamily C member 2)
- ABCG2 (ATP binding cassette subfamily G member 2 (JR blood group))
- ALB (albumin)
- AR (androgen receptor)
- ATAD5 (ATPase family AAA domain containing 5)
- ATP1B1 (ATPase Na+/K+ transporting subunit beta 1)
- ATP8A2 (ATPase phospholipid transporting 8A2)
- BCL2 (BCL2 apoptosis regulator)
- BUB1B (BUB1 mitotic checkpoint serine/threonine kinase B)
- CALCA (calcitonin related polypeptide alpha)
- CASP3 (caspase 3)
- CBX8 (chromobox 8)
- CDT1 (chromatin licensing and DNA replication factor 1)
- CREBBP (CREB binding lysine acetyltransferase)
- CXCL8 (C-X-C motif chemokine ligand 8)
- CYCS (cytochrome c, somatic)
- CYP1A2 (cytochrome P450 family 1 subfamily A member 2)
- CYP2C19 (cytochrome P450 family 2 subfamily C member 19)
- CYP2C9 (cytochrome P450 family 2 subfamily C member 9)
- CYP2D6 (cytochrome P450 family 2 subfamily D member 6 (gene/pseudogene))
- CYP3A4 (cytochrome P450 family 3 subfamily A member 4)
- CYREN (cell cycle regulator of NHEJ)
- ESR1 (estrogen receptor 1)
- GCH1 (GTP cyclohydrolase 1)
- GLI2 (GLI family zinc finger 2)
- GMNN (geminin DNA replication inhibitor)
- GPX1 (glutathione peroxidase 1)
- HLP (hyperkeratosis lenticularis perstans)
- IFNA17 (interferon alpha 17)
- IL1B (interleukin 1 beta)
- IL6 (interleukin 6)
- KLF5 (KLF transcription factor 5)
- LDHA (lactate dehydrogenase A)
- LYZ (lysozyme)
- MDK (midkine)
- MDM2 (MDM2 proto-oncogene)
- MDM4 (MDM4 regulator of p53)
- MEFV (MEFV innate immunity regulator, pyrin)
- MMP2 (matrix metallopeptidase 2)
- MXI1 (MAX interactor 1, dimerization protein)
- NFE2L2 (NFE2 like bZIP transcription factor 2)
- NONO (non-POU domain containing octamer binding)
- NR0B1 (nuclear receptor subfamily 0 group B member 1)
- NR1H4 (nuclear receptor subfamily 1 group H member 4)
- NSG1 (neuronal vesicle trafficking associated 1)
- OPTN (optineurin)
- PAX8 (paired box 8)
- POLD4 (DNA polymerase delta 4, accessory subunit)
- POMC (proopiomelanocortin)
- POTEF (POTE ankyrin domain family member F)
- PPT1 (palmitoyl-protein thioesterase 1)
- PRDX2 (peroxiredoxin 2)
- RHO (rhodopsin)
- SAA1 (serum amyloid A1)
- SLC25A20 (solute carrier family 25 member 20)
- SLC52A2 (solute carrier family 52 member 2)
- STK33 (serine/threonine kinase 33)
- TDP1 (tyrosyl-DNA phosphodiesterase 1)
- TNF (tumor necrosis factor)
- TP53 (tumor protein p53)
- TUBB4B (tubulin beta 4B class IVb)
- TUBE1 (tubulin epsilon 1)
- VDR (vitamin D receptor)
- WDTC1 (WD and tetratricopeptide repeats 1)
- XDH (xanthine dehydrogenase)

Set: colchicine BOSS
